# nucleoside triphosphate diphosphatase activity

Organism: Homo sapiens
Source: Gene Ontology annotations
Aspect: molecular function
Evidence codes: EXP inferred from experiment; IBA biological aspect of ancestor; IDA direct assay; IEA electronic annotation; ISS sequence or structural similarity

Catalysis of the reaction: a nucleoside triphosphate + H2O = a nucleotide + H+ + diphosphate.

Genes annotated directly (7):
- ASMTL (acetylserotonin O-methyltransferase like): enables, IEA; IBA
- DCTPP1 (dCTP pyrophosphatase 1): enables, IDA PMID:24467396; IEA; ISS
- DHX9 (DExH-box helicase 9): enables, IDA PMID:1537828
- ENPP1 (ectonucleotide pyrophosphatase/phosphodiesterase 1): enables, IDA PMID:10513816; IDA PMID:11159191; IDA PMID:25344812; EXP PMID:28011303; 2 more
- ENPP3 (ectonucleotide pyrophosphatase/phosphodiesterase 3): enables, IDA PMID:10513816; IDA PMID:29717535; IEA; IBA
- ITPA (inosine triphosphatase): enables, IEA
- NUDT15 (nudix hydrolase 15): enables, IDA PMID:26238318; IEA

Further genes annotated to more specific terms (4):
- Q6ZN92
- NUDT1 (nudix hydrolase 1)
- DUT (deoxyuridine triphosphatase)
- NUDT16 (nudix hydrolase 16)

Identifier: GO:0047429
Synonyms: nucleoside-triphosphate diphosphatase activity; nucleoside-triphosphate diphosphohydrolase activity; nucleoside-triphosphate pyrophosphatase activity
Parent terms: is a pyrophosphatase activity
Child terms with annotated genes: dUTP diphosphatase activity (2); 8-oxo-7,8-dihydroguanosine triphosphate pyrophosphatase activity (2); dATP diphosphatase activity (1); 8-oxo-7,8-dihydrodeoxyguanosine triphosphate pyrophosphatase activity (2); dITP diphosphatase activity (2); dGTP diphosphatase activity (1); dTTP diphosphatase activity (1); GTP diphosphatase activity (2); ITP diphosphatase activity (1); UTP diphosphatase activity (3); XTP diphosphatase activity (1); ATP diphosphatase activity (3); dCTP diphosphatase activity (1); 2-hydroxy-ATP hydrolase activity (1); 2-hydroxy-dATP hydrolase activity (1)
